ZNF490 (zinc finger protein 490)
Homo sapiens, ChEA3 tissue library, innate immunity

Content: genes co-expressed with the factor in samples of this tissue

Co-expressed genes (300):
ZNF383 ZNF321P TMEM116 FAM221A RP11-307A17.2 HSD17B2 TSPAN10 PLPP2 ZNF850 NOS1 KLRD1 EYS ZNF493 SFXN2 ZNF765 METTL8 ADGRD2 OPRD1 KIR3DX1 FBXL18 CYP1A2 LRRC74B HYKK DENND2C USHBP1
CATSPERG C2orf81 PDE4C MMS22L ABRAXAS1 ZNF556 SPINK9 EFCAB11 SLC35D4 SLC27A5 ZNF426 NANOG MANSC1 GCNT3 TCF23 TRIM72 ALG14 RAD51D C4orf36 MTO1 C4BPB SACK1F ZNF440 RASEF TRIM73
CTD-2026D20.3 RP11-111M22.2 CTD-2521M24.4 TRPM6 ZNF665 CYP3A5 TOGARAM2 MRPS17P1 ZNF829 ASPA CA5A ZNF891 GABPB2 ZNF716 SEC14L6 CA5B KIF6 PKD1L2 RP3-449O17.1 EFCAB3 SCRG1 TPD52L1 ADGRF1 ZNF70 EML6
FAM228B RP11-583F2.1 CTD-2554C21.2 NUGGC TRAPPC2 RPS6KA5 MIXL1 DMAC2L MPLKIP GTF2IRD2 AFG2A PDE11A DLEU1 GALR1 HERC2P8 TFAP4 MCF2L2 XPNPEP3 HINFP RAD54L2 EFCAB12 SLC25A45 GPLD1 SCLY PLIN5
WFDC1 YAF2 ACSBG1 NPFFR1 AP4S1 HERC2P5 CFAP107 PRSS27 LMOD3 ZNF273 CCL28 SLC1A6 PCBD2 ZBTB8B CYB5R5 CFAP92 NCMAP CFAP221 CHAF1B TAF8 SLFN12L FAM153B RASSF6 POLN PDE6A
ELAPOR1 ZNF774 TYRO3 GYG2P1 MEIOC PGM5P2 AC073333.1 CHST6 CFAP97D1 MYCBPAP SLC9A4 SLC35E3 WTIP SPATA4 GTF2IP7 APOBEC3D CYP4F8 GRM6 PGBD4 CCDC122 IYD CCDC169 LYRM7 FBXO48 PPP1R13L
GSTO2 POTEC KCNE4 GDPGP1 MOGAT3 C2CD3 AL023875.1 PROM2 OLA1P3 RP11-586D19.1 TMEM78 MARVELD2 CDKL5 PCDHB1 RP5-994D16.11 ZNF26 MGAT4C KCNA7 ZNF843 ZNF169 TRIM59 EFCAB6 PTPN3 USP8 SAG
ERCC4 MYLK3 RP11-154D6.2 SERPINA10 SPIRE2 ZNF396 SLCO1A2 SLC2A11 LRRC2 DNAJC22 RP5-1000K24.2 SPATA6L DAPK2 ABHD1 RHD STPG1 LRRC57 SLC25A16 RP11-124L9.2 PUS7L ASB3 ZNF788P ATP1A4 RDH16 LCLAT1
STAP2 ETFBKMT TSSC2 CASP16P FLT3LG GANC MYO15A AACS RP11-286N22.8 FBXO24 NXNL2 GNRHR2 ZNF835 ANKS4B ZNF619 CRX MRE11 ZNF430 SYT12 CCDC125 HTN1 H2BC26 GADL1 POU2AF1 EPPIN
OR7D2 ZNF527 MYH7B XRCC2 ZNF439 ZNF442 KIAA2012 TMEM212 WDR31 ADAMTSL3 C6orf132 KCNV1 IZUMO2 RP11-15G8.1 GPALPP1 LYPD5 NUDT6 ZNF429 CNR2 SPC25 CFAP69 BCAS4 ZNF595 DRC8 P2RX5-TAX1BP3
FAM153CP ORC2 AC008132.13 PCDHGA8 CFAP74 GSG1 FUT1 RP11-44F14.1 TRIM58 CTCFL SLC35A3 PPP5D1P CH17-472G23.2 HNRNPA1P54 RAD51C TMEM105 EFCAB5 ZNF225 DEPDC4 NEK5 PTGES3L KCNG4 RP11-153I24.5 ZNF793 CDKL1
ZNF791 ZC3H11D C6orf141 C15orf40 KLB ZNF585B GLB1L3 PLA2R1 ABCA9 POTEI ZBTB8A SIGLEC8 CTC-543D15.1 FGF13 GSDMB PXMP4 LCTL RP11-749H20.3 KIN ZIK1P1 ADAM32 IRAK1BP1 MS4A10 HTN3 MGA
